# androgen biosynthetic process

Organism: Homo sapiens
Source: miEAA, miRPathDB GO Biological process mature

microRNAs (2):
hsa-miR-205-5p, hsa-miR-96-5p
